Compound: Flucloxacillin
Species: Homo sapiens
Database: DSigDB
Evidence: text mining of abstracts

Genes named with it (3):
- INS (insulin): PMID 22998122, 23032409, 23596311, 25080918, 21501118, 20020273
- SLC52A2 (solute carrier family 52 member 2): PMID 20222094, 23807564, 23807564, 23807564, 23807564
- KSR1 (kinase suppressor of ras 1): PMID 22040729, 22040729, 24080664, 23200389, 20561826
